Organism: Homo sapiens
Source: Harmonizome dataset HMDB Metabolites of Enzymes
Set type: metabolite
Association: protein-metabolite associations by manual literature curation
Measurement: association by literature curation

Genes (34):
APOA1, APOA4, APOA5, APOB, APOC3, APOE, CD36, CEL, CES1, CETP, CPT1A, CPT1B, CPT2, DGAT1, DGAT2, LIPA, LIPC, LIPE, LIPF, LIPG, LPL, MGLL, MOGAT1, MOGAT2, MOGAT3,
MTTP, P4HB, PLB1, PNLIP, PNLIPRP1, PNLIPRP2, PNPLA3, PNPLA4, SLC27A1

Gene list: TG(15:0/16:0/24:1(15Z))
Link: http://www.hmdb.ca/metabolites/HMDB43031
